cellular response to laminar fluid shear stress (GO:0071499)
Mus musculus, miEAA, GO Annotations indirect mature

microRNAs (14):
mmu-miR-17-5p, mmu-miR-181a-5p, mmu-miR-1a-3p, mmu-miR-470-5p, mmu-miR-30e-5p, mmu-miR-10a-5p, mmu-miR-145a-5p, mmu-miR-7b-5p, mmu-miR-7a-5p, mmu-miR-22-3p, mmu-miR-93-5p, mmu-miR-10b-5p, mmu-miR-411-3p, mmu-miR-127-5p
